Organism: Homo sapiens
Source: Enrichr library BioPlex 2017
Set type: proteins that physically interact with the named protein or belong to its complex
Resource: http://bioplex.hms.harvard.edu/

Genes (12):
- IRGC (immunity related GTPase cinema)
- ASPH (aspartate beta-hydroxylase)
- APLNR (apelin receptor)
- SLC22A6 (solute carrier family 22 member 6)
- TOR1AIP2 (torsin 1A interacting protein 2)
- SLC5A8 (solute carrier family 5 member 8)
- EDEM2 (ER degradation enhancing alpha-mannosidase like protein 2)
- SLC15A1 (solute carrier family 15 member 1)
- PDCD1 (programmed cell death 1)
- ARMC6 (armadillo repeat containing 6)
- GNAI2 (G protein subunit alpha i2)
- IL13RA2 (interleukin 13 receptor subunit alpha 2)

Gene set: CCDC109A
